abnormal hair growth
Mus musculus, Mouse Genome Informatics, Mammalian Phenotype annotations of single-gene genotypes

any anomaly in the amount of hair or abnormal onset of hair growth cycle or development, or abnormal hair pattern

Identifier: MP:0002073
Synonyms: coat: hair growth defects; hair growth abnormalities
Parent terms: is a abnormal coat appearance
Child terms with annotated genes: excessive hair (1); alopecia (132); sparse hair (114); short hair (18); focal hair loss (57); delayed hair appearance (21); retarded hair growth (12); loss of eyelid cilia (4); ectopic hair growth (1); long hair (5); hairless (23); premature hair loss (19); progressive hair loss (11)

Genes whose perturbation gives this phenotype (85):
- Ctnnb1 (catenin beta 1): Ctnnb1<tm1(Nfkbia)Rsu>/Ctnnb1<+> PMID:11585809
- ao (apampischo): ao/ao PMID:5800997
- Ng (nackig): Ng/Ng<+> PMID:686820; Ng/Ng PMID:686820
- Paf (patchy fur): Paf/Y PMID:2332613; Paf/Paf<+> PMID:2332613; Paf/Paf PMID:2332613
- Lpin1 (lipin 1): Lpin1<fld>/Lpin1<fld> PMID:2050689
- Edaradd (EDAR associated via death domain): Edaradd<cr>/Edaradd<cr> PMID:24539712; Edaradd<cr>/Edaradd<cr> PMID:320066
- sch (scant hair): sch/sch
- Rasal2 (RAS protein activator like 2): Rasal2<tm1a(EUCOMM)Wtsi>/Rasal2<tm1a(EUCOMM)Wtsi>
- Itpr3 (inositol 1,4,5-triphosphate receptor 3): Itpr3<tf>/Itpr3<tf>; Itpr3<tf-J>/Itpr3<tf-J>; Itpr3<tf-Csh>/Itpr3<tf-Csh> PMID:3996911
- 1700008O03Rik (RIKEN cDNA 1700008O03 gene): 1700008O03Rik<tm1a(KOMP)Wtsi>/1700008O03Rik<tm1a(KOMP)Wtsi>
- Acer1 (alkaline ceramidase 1): Acer1<tm1a(EUCOMM)Wtsi>/Acer1<tm1a(EUCOMM)Wtsi>; Acer1<tm1a(EUCOMM)Wtsi>/Acer1<tm1a(EUCOMM)Wtsi> PMID:27126290
- Tmem79 (transmembrane protein 79): Tmem79<ma>/Tmem79<ma>
- Prss8 (serine protease 8 (prostasin)): Prss8<fr>/Prss8<fr>
- Sgk3 (serum/glucocorticoid regulated kinase 3): Sgk3<tm1Dpea>/Sgk3<tm1Dpea> PMID:15240817; Sgk3<tm1Okad>/Sgk3<tm1Okad> PMID:16103225
- scb (scabby): scb/scb
- soc (soft coat): soc/soc
- Stat5b (signal transducer and activator of transcription 5B): Stat5b<tm1Hwd>/Stat5b<tm1Hwd> PMID:9207075
- jb (juvenile bare): jb/jb PMID:9656467
- thf (thin fur): thf/thf PMID:5031320
- Zdhhc13 (zinc finger, DHHC domain containing 13): Zdhhc13<skc4>/Zdhhc13<skc4> PMID:12955145; Zdhhc13<skc4>/Zdhhc13<skc4> PMID:20548961
- htd: htd/htd
- tmgc39: tmgc39/tmgc39
- Gsdma3 (gasdermin A3): Gsdma3<Rco2>/Gsdma3<+> PMID:15475261; Gsdma3<Rim3>/Gsdma3<+> PMID:9434940
- Krt27 (keratin 27): Krt27<Re-wc>/Krt27<Re-wc>
- hl (hair loss): hl/hl PMID:13675267
- ap (alopecia periodica): ap/ap
- Eda (ectodysplasin-A): Eda<Ta>/Y PMID:13103353; Eda<Ta>/Eda<Ta> PMID:13103353; Eda<Ta-9J>/Y; 11 more
- Prss53 (serine protease 53): Prss53<em2(IMPC)Wtsi>/Prss53<em2(IMPC)Wtsi>
- Ngf (nerve growth factor): Ngf<tm1Gne>/Ngf<tm1Gne> PMID:8137419
- Arhgap1 (Rho GTPase activating protein 1): Arhgap1<tm1Yizh>/Arhgap1<tm1Yizh> PMID:17227869
- sgl (scraggly): sgl/sgl PMID:10441736
- aphl: aphl/aphl
- Sdc3 (syndecan 3): Sdc3<em1(IMPC)Wtsi>/Sdc3<em1(IMPC)Wtsi>
- Foxq1 (forkhead box Q1): Foxq1<sa>/Foxq1<sa>; Foxq1<sa-e1>/Foxq1<sa-e1> PMID:11309849
- Soat1 (sterol O-acyltransferase 1): Soat1<ald>/Soat1<ald>
- Hr (Hr, lysine demethylase and nuclear receptor corepressor): Hr<N>/Hr<+> PMID:6863894; Hr<rh-7J>/Hr<rh>; Hr<hr>/Hr<hr-3J>; 1 more
- Mhdarco008: Mhdarco008/Mhdarco008
- Tmem178b (transmembrane protein 178B): Tmem178b<tm1a(KOMP)Wtsi>/Tmem178b<tm1a(KOMP)Wtsi>
- Hoxc13 (homeobox C13): Hoxc13<tm1Mrc>/Hoxc13<tm1Mrc> PMID:9420327; Hoxc13<tm2Mrc>/Hoxc13<tm2Mrc> PMID:9420327; Hoxc13<tm3Mrc>/Hoxc13<tm3Mrc> PMID:9789037; 1 more
- Shby: Shby/Shby<+>; Shby/Shby; Shby<2H>/Shby<+>
- Duoxa2 (dual oxidase maturation factor 2): Duoxa2<tm1b(KOMP)Wtsi>/Duoxa2<tm1b(KOMP)Wtsi>
- Il18rap (interleukin 18 receptor accessory protein): Il18rap<em1(IMPC)Wtsi>/Il18rap<em1(IMPC)Wtsi>
- Pcdh1 (protocadherin 1): Pcdh1<em1(IMPC)Wtsi>/Pcdh1<em1(IMPC)Wtsi>
- Nfkbiz (nuclear factor of kappa light polypeptide gene enhancer in B cells inhibitor, zeta): Nfkbiz<tm1Aki>/Nfkbiz<tm1Aki> PMID:18441309
- olt (oligotriche): olt/olt PMID:19002527
- Edar (ectodysplasin-A receptor): Edar<dl>/Edar<dl> PMID:17148670; Edar<dl>/Edar<dl> PMID:5361555
- Cbs (cystathionine beta-synthase): Cbs<tm1Unc>/Cbs<tm1Unc> PMID:15386278
- Zdhhc21 (zinc finger, DHHC domain containing 21): Zdhhc21<dep>/Zdhhc21<dep> PMID:791749
- Porcn (porcupine O-acyltransferase): Porcn<tm1.2Vdv>/Porcn<+> PMID:22412863
- crhx (cryptothrix): crhx/crhx PMID:5556510
- Bhrd: Bhrd/Bhrd<+>; Bhrd/Y; Bhrd/Bhrd
- Scg5 (secretogranin V): Scg5<tm1Led>/Scg5<tm1Led> PMID:12021197
- Mocs2 (molybdenum cofactor synthesis 2): Mocs2<tm1(KOMP)Vlcg>/Mocs2<tm1(KOMP)Vlcg> PMID:27138983
- Fras1 (Fraser extracellular matrix complex subunit 1): Fras1<bl>/Fras1<bl>
- Slc5a7 (solute carrier family 5 (choline transporter), member 7): Slc5a7<tm1a(KOMP)Wtsi>/Slc5a7<+>
- Dnah17 (dynein, axonemal, heavy chain 17): Dnah17<tm1e(KOMP)Wtsi>/Dnah17<tm1e(KOMP)Wtsi>
- Rtbdn (retbindin): Rtbdn<tm1a(EUCOMM)Wtsi>/Rtbdn<tm1a(EUCOMM)Wtsi>
- Fgf5 (fibroblast growth factor 5): Fgf5<go>/Fgf5<go> PMID:6397398; Fgf5<go-Y>/Fgf5<go-Y>; Fgf5<tm1Mrt>/Fgf5<tm1Mrt> PMID:7923352
- Rhbdf2 (rhomboid 5 homolog 2): Rhbdf2<em2Mvw>/Rhbdf2<em2Mvw> PMID:28655741; Rhbdf2<em1(IMPC)Wtsi>/Rhbdf2<em1(IMPC)Wtsi>
- pk (plucked): pk/pk
- Cldn1 (claudin 1): Cldn1<tm1Sts>/Cldn1<tm1Sts> PMID:11889141
- Col17a1 (collagen, type XVII, alpha 1): Col17a1<tm1Tiin>/Col17a1<tm1Tiin> PMID:22457199
- 4933402N03Rik (RIKEN cDNA 4933402N03 gene): 4933402N03Rik<tm2a(KOMP)Wtsi>/4933402N03Rik<tm2a(KOMP)Wtsi>
- Srcap (Snf2-related CREBBP activator protein): Srcap<em1(IMPC)Wtsi>/Srcap<+>
- Egfr (epidermal growth factor receptor): Egfr<tm1Rdk>/Egfr<tm1Rdk> PMID:7630400
- Ctsl (cathepsin L): Ctsl<nkt>/Ctsl<nkt> PMID:10199917; Ctsl<tm1Alpk>/Ctsl<tm1Alpk> PMID:15154914; Ctsl<nkt>/Ctsl<nkt> PMID:12163394
- Dsg4 (desmoglein 4): Dsg4<lah-J>/Dsg4<lah-J> PMID:10839719; Dsg4<lah>/Dsg4<lah> PMID:8752833
- cls: cls/cls
- Scd1 (stearoyl-Coenzyme A desaturase 1): Scd1<ab>/Scd1<ab> PMID:17738154; Scd1<ab-Xyk>/Scd1<ab-Xyk> PMID:15278437
- Foxn1 (forkhead box N1): Foxn1<nu-Bc>/Foxn1<nu-Bc>; Foxn1<tm1.1Cbln>/Foxn1<tm1Tbo> PMID:22072979
- Twist2 (twist basic helix-loop-helix transcription factor 2): Twist2<tm1(cre)Dor>/Twist2<tm1(cre)Dor> PMID:20691403
- Frl (furloss): Frl<b>/Frl<b> PMID:6863894; Frl<c>/Frl<c> PMID:6863894
- exf (exfoliative): exf/exf PMID:131843
- Lbr (lamin B receptor): Lbr<ic>/Lbr<ic>
- Dsg3 (desmoglein 3): Dsg3<bal>/Dsg3<bal>; Dsg3<sqk>/Dsg3<sqk> PMID:25542773
- Noa (Naruto Otsuka atrichia): Noa/Noa<+>
- Trpv3 (transient receptor potential cation channel, subfamily V, member 3): Trpv3<Nh>/Trpv3<+> PMID:9250484
- Cd109 (CD109 antigen): Cd109<tm1Mat>/Cd109<tm1Mat> PMID:22846721
- Efemp1 (epidermal growth factor-containing fibulin-like extracellular matrix protein 1): Efemp1<tm2Lmar>/Efemp1<tm2Lmar> PMID:17872905
- Brca1 (breast cancer 1, early onset): Brca1<tm5.1Cxd>/Brca1<tm5.1Cxd> PMID:19996295
- Tal1 (T cell acute lymphocytic leukemia 1): Tal1<Hpt>/Tal1<+> PMID:1836514
- Sha (shaven): Sha/Sha
- Sox18 (SRY (sex determining region Y)-box 18): Sox18<Mhdadcc1>/Sox18<Mhdadcc1> PMID:12533510; Sox18<tm1Koop>/Sox18<tm1Koop> PMID:11094083; Sox18<Ra-Op>/Sox18<+>
- Otc (ornithine transcarbamylase): Otc<spf-ash>/Otc<spf> PMID:4603259
- Tusc2 (tumor suppressor 2, mitochondrial calcium regulator): Tusc2<tm1Avi>/Tusc2<tm1Avi> PMID:28351997

Further genes annotated to more specific terms (221):
Tal44H, Zmpste24, tbare, Cchcr1, Lmna, Nexmif, Mplkip, Lef1, Pbx4, Ptch2, Alk, Trp53, Eh, Itgb6, Itgb2, fd, Ctse, crf5, Lipi, Rgn, Ebp, cl, mt-Rnr2, Csgalnact1, calre,
Ptpn6, Ppp2r5a, Bcat2, pfz, Sp6, Cnr2, Mpzl3, Cdsn, Wc, Klhl24, Dst, Rxra, Lrp6, Cdk5rap2, Aft, Rassf9, Muth1, Plcd1, Alo1, Cers4, Btd, Rora, snthr2, Bda, Ticrr,
Cc2d2a, Aifm1, Map1b, Msx2, Sptbn1, snthr, Vldlr, Mecp2, Bcl2a1a, Eml1, Ta33Hl, Pld4, Ass1, Recql4, Stol, Prkn, Foxe1, Slc27a4, Aars1, Ctc1, Jak1, Fa2h, Runx3, Ny, iec,
Pdx1, Tnf, Zfp36, Krt71, gs, Sfn, Pts, Mthfr, Cst6, Rgsc1553, Sox21, Slitrk5, Relb, Barx2, Psmb10, psds1l, Rag2, Al, Segd, Clcn1, Thra, Ercc2, Vdr, Cux1, Itpkb,
Efemp2, Dsc1, Nsdhl, Zeb1, Grhl1, thnh, wal, Ttc7, Pkp3, skhr, alp, Tpp2, Gli2, Ids, Kit, carc, Nek1, Far2, B4galt1, seb, Krt76, Rgsc745, Mut1231, Apoe, Scd2,
Coq9, Timm23, Diaph1, St14, Hells, Ikbkg, Nsun2, Rps9, Rgsc836, Col19a1, spc, Rgsc1453, Gsfrco010, Ksr1, Hoxb8, Hmga2, Frem2, Irf2, Acp2, ita, Degs1, Nags, Sk, Vcp, Mmp14,
Kl, Ldlr, qbal, Orai1, Elovl3, Trps1, Col1a1, Traf6, Tbk1, Terc, skc8, Scarf1, Trp63, Aqp2, Cd44, Cstza, Mut1446, Slc30a4, Alx4, Spta1, Ppp1r13l, Tmprss6, Dgat1, dny, Sharpin,
Sufu, Mut1756, Clps, Alo2, Hag, Tabl, Oat, Lncpint, Shh, E2f2, Gata3, Dsp, Lyst, Atf4, Mcm2, Lrig1, Acd, Rgsc357, Ahr, Xlhl, jd, Fhit, Htra2, Inhba, Cask,
at, Foxp3, Ndufs4, Awat2, Gt(ROSA)26Sor, Bmal1, Hephl1, Cidea, Idua, Tom1l2, Polg, Ptch1, Spink1, Sack1h, Krt17, Zfp462, skc6, Ntmt1, ba, Lrrk2, Gk5
